Set: MP:0009456 impaired cued conditioning behavior
Species: Mus musculus
Database: Enrichr library MGI Mammalian Phenotype 2017
Set type: genes associated with a phenotype

Genes (30):
Comt, Chrm3, Ksr1, Sp4, Dbn1, Cdkl5, Idnk, Ehmt1, Mecp2, Ncf1, Wwc1, Arx, Zic2, Cnr1, Esr2, Pomk, Mapt, Pde4b, Fmr1, Camk4, Slc6a1, Fxyd6, Eif4h, Nrn1, Lgals3,
P2rx5, Trpv1, Fzd3, Ptchd1, Nlgn3
